GO term: connexin binding
Species: Danio rerio
Database: Gene Ontology annotations
Description: Binding to a connexin, any of a group of related proteins that assemble to form gap junctions.
Identifier: GO:0071253
Parent terms: is a protein binding
Aspect: molecular function
Evidence codes: IBA biological aspect of ancestor; IEA electronic annotation

Genes annotated directly (1):
- cnsta (consortin, connexin sorting protein a): enables, IEA; IBA
